# budipine

Organism: Homo sapiens
Source: DrugCentral

Targets (8):
- GRIN3A (glutamate ionotropic receptor NMDA type subunit 3A): pKi 4.93; ion channel
- GRIN2B (glutamate ionotropic receptor NMDA type subunit 2B): pKi 4.93; ion channel
- GRIN3B (glutamate ionotropic receptor NMDA type subunit 3B): pKi 4.93; ion channel
- KCNH2 (potassium voltage-gated channel subfamily H member 2): pIC50 6.07; ion channel
- GRIN2C (glutamate ionotropic receptor NMDA type subunit 2C): pKi 4.93; ion channel
- GRIN2A (glutamate ionotropic receptor NMDA type subunit 2A): pKi 4.93; ion channel
- GRIN2D (glutamate ionotropic receptor NMDA type subunit 2D): pKi 4.93; ion channel
- GRIN1 (glutamate ionotropic receptor NMDA type subunit 1): pKi 4.93; ion channel
